Organism: Homo sapiens
Source: Enrichr library OMIM Disease
Set type: genes associated with a disease
Resource: http://www.omim.org/downloads

Genes (15):
- CHD7 (chromodomain helicase DNA binding protein 7)
- FGFR1 (fibroblast growth factor receptor 1)
- GNRH1 (gonadotropin releasing hormone 1)
- GNRHR (gonadotropin releasing hormone receptor)
- KISS1R (KISS1 receptor)
- LEP (leptin)
- LEPR (leptin receptor)
- LHB (luteinizing hormone subunit beta)
- LHCGR (luteinizing hormone/choriogonadotropin receptor)
- NR0B1 (nuclear receptor subfamily 0 group B member 1)
- NSMF (NMDA receptor synaptonuclear signaling and neuronal migration factor)
- PROK2 (prokineticin 2)
- SLC29A3 (solute carrier family 29 member 3)
- TAC3 (tachykinin precursor 3)
- TACR3 (tachykinin receptor 3)

Gene list: hypogonadism
